naltrexone
Homo sapiens, DrugCentral

Targets (5):
- OPRD1 (opioid receptor delta 1): antagonist; mechanism of action; pKi 7.99; gpcr
- OPRM1 (opioid receptor mu 1): antagonist; mechanism of action; pKi 9.38; gpcr
- CYP2D6 (cytochrome P450 family 2 subfamily D member 6 (gene/pseudogene)): pIC50 6; enzyme
- CHRNA7 (cholinergic receptor nicotinic alpha 7 subunit): pIC50 4.6; ion channel
- OPRK1 (opioid receptor kappa 1): antagonist; mechanism of action; pKi 8.93; gpcr
